GO term: mitotic G1/S transition checkpoint signaling
Species: Drosophila melanogaster
Database: Gene Ontology annotations
Description: A cell cycle checkpoint that detects and negatively regulates progression from G1 to S phase as part of a mitotic cell cycle.
Identifier: GO:0044819
Synonyms: mitotic G1/S transition checkpoint
Parent terms: is a mitotic cell cycle checkpoint signaling; is a negative regulation of G1/S transition of mitotic cell cycle
Child terms with annotated genes: mitotic G1 DNA damage checkpoint signaling (2)
Aspect: biological process
Evidence codes: IMP mutant phenotype

Genes annotated directly (1):
- B52 (B52): involved in, IMP PMID:16611989

Further genes annotated to more specific terms (2):
CHES-1-like, Mnn1
